microRNA set: ventricular cardiac muscle cell differentiation (GO:0055012)
Species: Mus musculus
Database: miEAA, GO Annotations indirect mature

microRNAs (27):
mmu-miR-106a-5p, mmu-miR-106b-5p, mmu-miR-1192, mmu-miR-17-5p, mmu-miR-1a-3p, mmu-miR-206-3p, mmu-miR-20a-5p, mmu-miR-20b-5p, mmu-miR-223-3p, mmu-miR-24-3p, mmu-miR-26a-5p, mmu-miR-27b-3p, mmu-miR-327, mmu-miR-466d-5p, mmu-miR-466h-5p, mmu-miR-466i-5p, mmu-miR-466j, mmu-miR-466k, mmu-miR-466l-5p, mmu-miR-466m-5p, mmu-miR-495-3p, mmu-miR-5101, mmu-miR-653-5p, mmu-miR-669m-5p, mmu-miR-677-5p,
mmu-miR-7b-5p, mmu-miR-93-5p
